Organism: Homo sapiens
Source: Rat Genome Database disease ontology annotations
Evidence codes: EXP inferred from experiment; IAGP association of genotype and phenotype

Genes annotated directly (4):
- CCND2 (cyclin D2): EXP from CTD PMID:29642246
- GLI3 (GLI family zinc finger 3): EXP from CTD; IAGP from ClinVar; IAGP from OMIM; 5 more
- CIBAR1 (CBY1 interacting BAR domain containing 1): EXP from CTD PMID:30395363; IAGP from ClinVar PMID:25741868
- RPGRIP1L (RPGRIP1 like): IAGP PMID:17558409

Disease: Postaxial Polydactyly, Type A1
Identifier: DOID:9003488
Synonyms: GLI3-RELATED POSTAXIAL POLYDACTYLY; PAPA; PAPA1; Postaxial Polydactyly B; Postaxial Polydactyly, Type A; Postaxial Polydactyly, Type A1/B
Parent terms: is a Postaxial Polydactyly
